# regulation of translation at postsynapse, modulating synaptic transmission

Organism: Rattus norvegicus
Source: Gene Ontology annotations
Aspect: biological process
Evidence codes: IDA direct assay; IMP mutant phenotype; ISO sequence orthology

Any process that modulates synaptic transmission by regulating translation occurring at the postsynapse.

Genes annotated directly (4):
- Cyfip1 (cytoplasmic FMR1 interacting protein 1): involved in, ISO
- Eif4a3 (eukaryotic translation initiation factor 4A3): involved in, IDA (occurs in glutamatergic synapse; occurs in cerebral cortex) PMID:17632064; IMP (occurs in glutamatergic synapse; occurs in cerebral cortex) PMID:17632064
- Eif4e (eukaryotic translation initiation factor 4E): involved in, ISO
- Fmr1 (fragile X messenger ribonucleoprotein 1): involved in, ISO

Identifier: GO:0099578
Parent terms: is a postsynaptic modulation of chemical synaptic transmission; is a regulation of translation at synapse, modulating synaptic transmission; is a regulation of translation at postsynapse
